# Wfs1

Organism: Mus musculus
Source: miEAA, miRTarBase mature

microRNAs (9):
mmu-miR-128-3p, mmu-miR-17-5p, mmu-miR-1960, mmu-miR-329-3p, mmu-miR-362-3p, mmu-miR-466f-3p, mmu-miR-466i-3p, mmu-miR-466m-3p, mmu-miR-466o-3p
